# Proteins Involved in Oligodendroglioma

Organism: Homo sapiens
Source: Enrichr library Elsevier Pathway Collection
Set type: genes taking part in a curated pathway
Resource: http://www.transgene.ru/disease-pathways/

Genes (11):
- EGFR (epidermal growth factor receptor)
- DMBT1 (deleted in malignant brain tumors 1)
- PDGFB (platelet derived growth factor subunit B)
- IGFBP2 (insulin like growth factor binding protein 2)
- PCNA (proliferating cell nuclear antigen)
- TP73 (tumor protein p73)
- CDKN2A (cyclin dependent kinase inhibitor 2A)
- CCND1 (cyclin D1)
- LGALS3 (galectin 3)
- AJAP1 (adherens junctions associated protein 1)
- GALNS (galactosamine (N-acetyl)-6-sulfatase)
